abnormal telomere maintenance during vegetative growth
Schizosaccharomyces pombe, PomBase single-locus phenotype annotations

A cellular process phenotype observed in the vegetative growth phase of the life cycle in which telomere maintenance, i.e. any process that contributes to the maintenance of proper telomeric length and structure, is abnormal.

Identifier: FYPO:0000122
Synonyms: telomere maintenance defects during vegetative growth
Parent terms: is a regulation phenotype during vegetative growth; is a DNA metabolism phenotype during vegetative growth; is a abnormal telomere maintenance

Genes whose perturbation gives this phenotype (3):
- tbf1 (DNA-binding factor Trf1): tbf1+ (wild_type, Overexpression, gel electrophoresis) PMID:17977837
- stn1 (telomere cap complex subunit Stn1): stn1-226 (amino_acid_mutation, Not assayed or wild type, gel electrophoresis) PMID:29774234
- pku70 (Ku domain protein Pku70): pku70delta (deletion, gel electrophoresis) PMID:11029034
